GO term: interleukin-4-mediated signaling pathway
Species: Bos taurus
Database: Gene Ontology annotations
Description: The series of molecular signals initiated by interleukin-4 binding to its receptor on the surface of a target cell, and ending with the regulation of a downstream cellular process, e.g. transcription.
Identifier: GO:0035771
Synonyms: IL-4-mediated signaling pathway; interleukin-4-mediated signalling pathway
Parent terms: is a cytokine-mediated signaling pathway; part of cellular response to interleukin-4
Aspect: biological process
Evidence codes: IBA biological aspect of ancestor; IEA electronic annotation

Genes annotated directly (3):
- JAK3 (Janus kinase 3): involved in, IEA
- STAT6 (signal transducer and activator of transcription 6): involved in, IEA
- IL4 (interleukin 4): involved in, IBA; IEA
